Organism: Mus musculus
Source: Gene Ontology annotations
Aspect: biological process
Evidence codes: IBA biological aspect of ancestor; IEA electronic annotation; IGI genetic interaction; IMP mutant phenotype; ISO sequence orthology

Genes annotated directly (59):
- Satb2 (special AT-rich sequence binding protein 2): acts upstream of or within, IMP PMID:16751105; IMP PMID:16960803
- Hoxd9 (homeobox D9): acts upstream of or within, IGI with Hoxd10 PMID:10642795 | involved in, IBA
- Hspg2 (perlecan (heparan sulfate proteoglycan 2)): acts upstream of or within, IMP PMID:10579729
- Mdfi (MyoD family inhibitor): acts upstream of or within, IMP PMID:9799236
- Dlg1 (discs large MAGUK scaffold protein 1): acts upstream of or within, IMP PMID:11238884
- Hoxb2 (homeobox B2): acts upstream of or within, IGI with Hoxb1 PMID:10885747; IGI with Hoxb3 PMID:10885747; IGI with Hoxb4 PMID:10885747; IGI with Hoxb5 PMID:10885747; 4 more | involved in, IEA
- Gli3 (GLI-Kruppel family member GLI3): acts upstream of or within, IGI with Tbx15 PMID:15728667
- Hoxa4 (homeobox A4): acts upstream of or within, IGI with Hoxb4 PMID:7628700; IGI with Hoxd4 PMID:7628700; IMP PMID:7918106 | involved in, IBA
- Zeb1 (zinc finger E-box binding homeobox 1): acts upstream of or within, IMP PMID:9389660
- Flvcr1 (feline leukemia virus subgroup C cellular receptor 1): acts upstream of or within, IMP PMID:23187127
- Sox11 (SRY (sex determining region Y)-box 11): involved in, IMP PMID:15254231
- Bmi1 (Bmi1 proto-oncogene, polycomb ring finger): acts upstream of or within, IGI with Pcgf2 PMID:11290297 | involved in, IEA
- Hoxc9 (homeobox C9): acts upstream of or within, IMP PMID:7547473 | involved in, IBA
- Wnt9b (WNT family member 9B): involved in, IEA
- Hoxb4 (homeobox B4): acts upstream of or within, IGI with Hoxb2 PMID:10885747; IGI with Hoxb3 PMID:10885747; IGI with Hoxb5 PMID:10885747; IGI with Hoxb6 PMID:10885747; 4 more | involved in, IBA
- Chst11 (carbohydrate sulfotransferase 11): acts upstream of or within, IMP PMID:16079159
- Hoxa7 (homeobox A7): acts upstream of or within, IGI with Hoxb7 PMID:9784603 | involved in, IEA
- Pcgf2 (polycomb group ring finger 2): acts upstream of or within, IGI with Bmi1 PMID:11290297 | involved in, IEA
- Dscaml1 (DS cell adhesion molecule like 1): involved in, ISO
- Hoxb6 (homeobox B6): acts upstream of or within, IGI with Hoxb1 PMID:10885747; IGI with Hoxb2 PMID:10885747; IGI with Hoxb3 PMID:10885747; IGI with Hoxb4 PMID:10885747; 4 more | involved in, IEA
- Asxl2 (ASXL transcriptional regulator 2): acts upstream of or within, IMP PMID:19270745
- Hoxa9 (homeobox A9): involved in, IBA
- Dync2i1 (dynein 2 intermediate chain 1): involved in, IEA
- Hoxb8 (homeobox B8): acts upstream of or within, IMP PMID:10559485; IGI with Hoxb1 PMID:10885747; IGI with Hoxb2 PMID:10885747; IGI with Hoxb3 PMID:10885747; 5 more
- Six4 (sine oculis-related homeobox 4): acts upstream of or within, IGI with Six1 PMID:15788460
- Alx4 (aristaless-like homeobox 4): acts upstream of or within, IGI with Alx3 PMID:11641221; IGI with Alx1 PMID:15728667; IGI with Alx3 PMID:15728667; IMP PMID:15728667; 1 more
- Mycn (Mycn proto-oncogene, bHLH transcription factor): acts upstream of or within, IMP PMID:17360777
- Megf8 (multiple EGF-like-domains 8): involved in, IMP PMID:24052814
- Prrx1 (paired related homeobox 1): acts upstream of or within, IGI with Prrx2 PMID:11532916; IMP PMID:7758948; IGI with Prrx2 PMID:9729491; IGI with Prrx2 PMID:9876178
- Men1 (multiple endocrine neoplasia 1): acts upstream of or within, IMP PMID:17927973
- Hoxd4 (homeobox D4): acts upstream of or within, IGI with Hoxa4 PMID:7628700; IMP PMID:7750651 | involved in, IBA
- Hoxa2 (homeobox A2): acts upstream of or within, IGI with Six2 PMID:15634706 | involved in, IEA
- Tbx15 (T-box 15): acts upstream of or within, IGI with Gli3 PMID:15728667; IMP PMID:15728667
- Osr2 (odd-skipped related 2): acts upstream of or within, IMP PMID:15175245
- Mef2c (myocyte enhancer factor 2C): acts upstream of or within, IMP PMID:17420000
- Hoxb9 (homeobox B9): involved in, IBA
- Twist1 (twist basic helix-loop-helix transcription factor 1): acts upstream of or within, IMP PMID:15030764
- Bmp4 (bone morphogenetic protein 4): acts upstream of or within, IMP PMID:16712836
- Alx1 (ALX homeobox 1): acts upstream of or within, IGI with Alx4 PMID:15728667; IGI with Alx4 PMID:9847249 | involved in, IBA
- Six1 (sine oculis-related homeobox 1): acts upstream of or within, IGI with Six4 PMID:15788460
- Myf5 (myogenic factor 5): acts upstream of or within, IMP PMID:10929709
- Gsc (goosecoid homeobox): acts upstream of or within, IMP PMID:7555718; IMP PMID:7555726
- Hoxa3 (homeobox A3): acts upstream of or within, IGI with Hoxb3 (results in morphogenesis of hyoid) PMID:9441667; IGI with Hoxb3 (results in morphogenesis of cricoid cartilage) PMID:9441667; IGI with Hoxb3 (results in morphogenesis of thyroid cartilage) PMID:9441667; IGI with Hoxb3 (results in morphogenesis of basioccipital bone) PMID:9441667; 12 more | involved in, IBA; IEA
- Wnt9a (WNT family member 9A): acts upstream of or within, IMP PMID:16818445 | involved in, IEA
- Alx3 (aristaless-like homeobox 3): acts upstream of or within, IGI with Alx4 PMID:11641221; IGI with Alx4 PMID:15728667
- Hoxb7 (homeobox B7): acts upstream of or within, IGI with Hoxb1 PMID:10885747; IGI with Hoxb2 PMID:10885747; IGI with Hoxb3 PMID:10885747; IGI with Hoxb4 PMID:10885747; 6 more | involved in, IEA
- Fuz (fuzzy planar cell polarity protein): involved in, IMP PMID:19767740; IMP PMID:21935430; IMP PMID:23806618
- Eya1 (EYA transcriptional coactivator and phosphatase 1): acts upstream of or within, IMP PMID:10471511
- Hoxd10 (homeobox D10): acts upstream of or within, IGI with Hoxd9 PMID:10642795
- Hoxc4 (homeobox C4): involved in, IBA
- Foxc2 (forkhead box C2): acts upstream of or within, IMP PMID:9409679
- Hoxb3 (homeobox B3): acts upstream of or within, IGI with Hoxb1 PMID:10885747; IGI with Hoxb2 PMID:10885747; IGI with Hoxb4 PMID:10885747; IGI with Hoxb5 PMID:10885747; 7 more | involved in, IBA; IEA
- Six2 (sine oculis-related homeobox 2): acts upstream of or within, IGI with Hoxa2 PMID:15634706
- Col11a1 (collagen, type XI, alpha 1): acts upstream of or within, IMP PMID:4100752
- Hoxb5 (homeobox B5): acts upstream of or within, IGI with Hoxb1 PMID:10885747; IGI with Hoxb2 PMID:10885747; IGI with Hoxb3 PMID:10885747; IGI with Hoxb4 PMID:10885747; 6 more
- Hoxd3 (homeobox D3): acts upstream of or within, IMP PMID:7910549; IGI with Hoxa3 PMID:7913519; IMP PMID:7913519 | involved in, IBA; IEA
- Prrx2 (paired related homeobox 2): acts upstream of or within, IGI with Prrx1 PMID:11532916; IGI with Prrx1 PMID:9729491; IGI with Prrx1 PMID:9876178
- Hoxa5 (homeobox A5): acts upstream of or within, IMP PMID:17417799; IMP PMID:7901120; IMP PMID:9603431
- Hoxb1 (homeobox B1): acts upstream of or within, IGI with Hoxb2 PMID:10885747; IGI with Hoxb3 PMID:10885747; IGI with Hoxb4 PMID:10885747; IGI with Hoxb5 PMID:10885747; 4 more

Further genes annotated to more specific terms (48):
- Bmp7 (bone morphogenetic protein 7)
- Col2a1 (collagen, type II, alpha 1)
- Ctnnb1 (catenin beta 1)
- Dlx2 (distal-less homeobox 2)
- Eif4a3 (eukaryotic translation initiation factor 4A3)
- Eif4a3l1 (eukaryotic translation initiation factor 4A3 like 1)
- Eif4a3l2 (eukaryotic translation initiation factor 4A3 like 2)
- Fgf8 (fibroblast growth factor 8)
- Fgfr2 (fibroblast growth factor receptor 2)
- Gas1 (growth arrest specific 1)
- Gnas (GNAS complex locus)
- Grhl2 (grainyhead like transcription factor 2)
- Hoxa1 (homeobox A1)
- Hoxa11 (homeobox A11)
- Hoxc11 (homeobox C11)
- Hoxd11 (homeobox D11)
- Hyal1 (hyaluronoglucosaminidase 1)
- Ift140 (intraflagellar transport 140)
- Irx5 (Iroquois homeobox 5)
- Lhx1 (LIM homeobox protein 1)
- Med12 (mediator complex subunit 12)
- Mmp14 (matrix metallopeptidase 14 (membrane-inserted))
- Mmp16 (matrix metallopeptidase 16)
- Mthfd1l (methylenetetrahydrofolate dehydrogenase (NADP+ dependent) 1-like)
- Ndst1 (N-deacetylase/N-sulfotransferase (heparan glucosaminyl) 1)
- Nipbl (NIPBL cohesin loading factor)
- Nodal (nodal growth differentiation factor)
- Nog (noggin)
- Osr1 (odd-skipped related transcription factor 1)
- Pax5 (paired box 5)
- Pdgfra (platelet derived growth factor receptor, alpha polypeptide)
- Rdh10 (retinol dehydrogenase 10 (all-trans))
- Runx2 (runt related transcription factor 2)
- Setd2 (SET domain containing 2)
- Shox2 (SHOX homeobox 2)
- Slc39a1 (solute carrier family 39 (zinc transporter), member 1)
- Slc39a3 (solute carrier family 39 (zinc transporter), member 3)
- Smad2 (SMAD family member 2)
- Smad3 (SMAD family member 3)
- Tbx1 (T-box 1)
- Tfap2a (transcription factor AP-2, alpha)
- Tgfb2 (transforming growth factor, beta 2)
- Tgfb3 (transforming growth factor, beta 3)
- Tgfbr1 (transforming growth factor, beta receptor I)
- Tgfbr2 (transforming growth factor, beta receptor II)
- Tulp3 (TUB like protein 3)
- Twist2 (twist basic helix-loop-helix transcription factor 2)
- Wdr19 (WD repeat domain 19)

GO term: embryonic skeletal system morphogenesis
The process in which the anatomical structures of the skeleton are generated and organized during the embryonic phase.
Identifier: GO:0048704
Synonyms: embryonic skeletal morphogenesis
Parent terms: is a embryonic organ morphogenesis; is a skeletal system morphogenesis; part of embryonic skeletal system development
Child terms with annotated genes: embryonic cranial skeleton morphogenesis (53); embryonic skeletal joint morphogenesis (12)
